Phenotype: decreased lymphocyte cell number
Species: Rattus norvegicus
Database: Rat Genome Database, Mammalian Phenotype annotations
Description: fewer than normal number of the cells involved in adaptive immune reactions of the body in most inflammatory and autoimmune diseases, including B cells, T cells and natural killer cells
Identifier: MP:0005016
Synonyms: decreased lymphocyte count; reduced lymphocyte cell number; reduced lymphocyte count
Parent terms: is a decreased leukocyte cell number; is a abnormal lymphocyte cell number
Child terms with annotated genes: decreased B cell number (6); decreased T cell number (8); decreased NK cell number (3)

Genes whose perturbation gives this phenotype (4):
- Ahr (aryl hydrocarbon receptor): PMID:23859880
- Dpp4 (dipeptidylpeptidase 4): PMID:19327106
- Fh (fumarate hydratase): PMID:27556703
- Lrrk2 (leucine-rich repeat kinase 2): PMID:23799078

Further genes annotated to more specific terms (10):
Il2rg, Cftr, Cd247, Pon1, Lep, Rag1, Il15, Atm, Ighm, Rag2
